Inositol Phosphates
Homo sapiens, Harmonizome dataset CTD Gene-Chemical Interactions

Link: http://ctdbase.org/detail.go?type=chem&acc=D007295
Set type: chemical
Association: gene-chemical associations by manual literature curation
Measurement: association by literature curation

Genes (9):
AGT, BDKRB2, CASR, CHRM3, CXCL1, CXCL8, KNG1, PDGFB, PTGER1
